Organism: Xenopus tropicalis
Source: Gene Ontology annotations
Aspect: biological process
Evidence codes: IBA biological aspect of ancestor

Genes annotated directly (3):
- ctps1 (CTP synthase 1): involved in, IBA
- ctps2 (CTP synthase 2): involved in, IBA
- umps (uridine monophosphate synthetase): involved in, IBA

Further genes annotated to more specific terms (4):
cps1 cmpk1 dhodh cad

GO term: pyrimidine nucleobase biosynthetic process
The chemical reactions and pathways resulting in the formation of pyrimidine nucleobases, 1,3-diazine, organic nitrogenous bases.
Identifier: GO:0019856
Synonyms: pyrimidine base anabolism; pyrimidine base biosynthesis; pyrimidine base biosynthetic process; pyrimidine base formation; pyrimidine base synthesis
Parent terms: is a pyrimidine nucleobase metabolic process; is a nucleobase biosynthetic process; is a pyrimidine-containing compound biosynthetic process
Child terms with annotated genes: 'de novo' pyrimidine nucleobase biosynthetic process (5)
